Organism: Danio rerio
Source: Alliance of Genome Resources disease annotations
Evidence codes: IEA electronic annotation

Associated genes (1):
- cpamd8 (C3 and PZP like alpha-2-macroglobulin domain containing 8): implicated via orthology, IEA based on CPAMD8 (Hsa)

Disease: anterior segment dysgenesis 8
An anterior segment dysgenesis that has material basis in homozygous or compound heterozygous mutation in the CPAMD8 gene on chromosome 19p13.
Identifier: DOID:0080613
Synonyms: ASGD8
Parent terms: is a autosomal recessive disease; is a anterior segment dysgenesis
